Organism: Caenorhabditis elegans
Source: WormBase phenotype annotations

Genes whose perturbation gives this phenotype (10):
- dcar-1 (G-protein coupled receptors family 1 profile domain-containing protein): (allele) WBPaper00045575
- gpa-12 (Guanine nucleotide-binding protein alpha-12 subunit): (allele) WBPaper00033094
- pkc-3 (Protein kinase C-like 3): (RNAi) WBPaper00033094
- plc-3 (1-phosphatidylinositol 4,5-bisphosphate phosphodiesterase gamma plc-3): (RNAi) WBPaper00033094
- rack-1 (Small ribosomal subunit protein RACK1): (RNAi) WBPaper00033094
- spg-7 (AFG3-like protein spg-7): (RNAi) WBPaper00062467
- sta-2 (Signal transducer and activator of transcription b): (RNAi) WBPaper00038424
- tba-2 (Tubulin alpha-2 chain): (RNAi) WBPaper00059214
- tbb-2 (Tubulin beta-2 chain): (RNAi) WBPaper00059214
- tpa-1 (Protein kinase C-like 1): (allele) WBPaper00033094

Further genes annotated to more specific terms (2):
- tba-4 (Tubulin alpha chain)
- tbb-1 (Tubulin beta chain)

Phenotype: response to injury variant
Variations in the processes that restore integrity to a damaged tissue following an injury, compared to control.
Identifier: WBPhenotype:0001840
Parent terms: is a cell stress response variant
Child terms with annotated genes: decreased recruitment of actin upon wounding (4); no induction of antimicrobial peptide expression after injury (1)
